regulation of fat cell differentiation
Canis lupus familiaris, Gene Ontology annotations

Any process that modulates the frequency, rate or extent of adipocyte differentiation.

Identifier: GO:0045598
Synonyms: regulation of adipocyte cell differentiation; regulation of adipocyte differentiation
Parent terms: is a regulation of cell differentiation
Regulates: regulates fat cell differentiation
Child terms with annotated genes: negative regulation of fat cell differentiation (21); positive regulation of fat cell differentiation (26); regulation of brown fat cell differentiation (12)
Aspect: biological process
Evidence codes: IEA electronic annotation

Genes annotated directly: involved in, IEA (5):
DLK2, ALOX5, GNB3, GPS2, NR1D1

Further genes annotated to more specific terms (47):
AAMDC ADIRF APPBP2 ASXL2 BMP7 CBX4 CCDC85B CCN4 CDS1 CEBPB CMKLR1 E2F1 ENPP1 FERMT2 FFAR4 FLCN FNDC5 GDF3 GPER1 LEP LRP3 LRP5 MEDAG METRNL MIR448
NAPEPLD NOCT PTGR3 RARRES2 RREB1 SH3PXD2B SLC7A10 SULT1E1 SYAP1 TGFB1 TRIB2 TRIB3 TRPV4 WDFY2 WNT5A WWTR1 YAP1 ZBTB16 ZBTB7B ZFP36 ZFP36L1 ZFPM2
